Phenotype: Storage in hepatocytes
Species: Homo sapiens
Database: Human Phenotype Ontology gene annotations
Description: Hepatocytes (liver parenchymal cells) exhibit a bloated appearance because of expansion of the cytoplasm by accumulated material.
Identifier: HP:0031137
Parent terms: is a Abnormal liver metabolite concentration
Child terms with annotated genes: Lipid accumulation in hepatocytes (196); Abnormal hepatic glycogen storage (12)

Genes with this phenotype in their diseases (2):
- SLCO1B1 (solute carrier organic anion transporter family member 1B1): Rotor syndrome (ORPHA:3111)
- SLCO1B3 (solute carrier organic anion transporter family member 1B3): Rotor syndrome (ORPHA:3111)

Further genes annotated to more specific terms (203):
SGSM3, MPV17, BBS1, CPT1A, MCCC1, ZPR1, CPT2, TRIM32, BLM, HSPG2, VPS33A, HNRNPA2B1, ACSL5, FARSB, TRMU, ALMS1, KCNAB2, DHCR7, COX15, PIGA, PHKG2, ATP6AP2, FBP1, HNRNPA1, POLR3A,
NEUROG3, LMNB2, ACADS, TFAM, LZTFL1, SURF1, XRCC4, HMGCS2, ACAD9, ALDOB, COX10, ETFB, SCO1, TTC8, PCSK9, FARSA, LYRM4, TARS2, CIDEC, FARS2, GABRD, MRPL3, BCS1L, CAV1, GNAS,
BBS9, AKT2, TYMP, DNAJC19, CYP7A1, DDOST, PSKH1, CAVIN1, MRPS7, MKS1, JKAMP, HADHA, UBE4B, NGLY1, KDM1A, LUZP1, HADHB, HNF1B, SCO2, COX6B1, CEP290, APOE, EARS2, SLC37A4, CARS2,
LARS1, PCK1, HMGCL, SAR1B, DPM1, LDLRAP1, AKR1D1, PNPLA2, GPD1, SPEN, VMA12, MTX2, LIG3, PYGL, CFAP418, BSCL2, SCAPER, PTEN, ETFDH, ETFA, TKFC, DOCK2, FASTKD2, BBIP1, HADH,
ABHD5, PLIN1, WDPCP, SDHA, FOCAD, CBS, RNU7-1, COA8, PPARG, BBS10, SLC25A13, DEF6, IFT74, TOMM7, POLG, NPHP1, SPTBN1, TAFAZZIN, NDUFAF1, DNM1L, ATP6AP1, ABCG8, ARMC5, IFT172, CEP19,
KMT2B, CASZ1, SLC2A2, PDPN, PLAAT3, SKI, BBS4, SLC22A5, MARS1, CLPB, MMP23B, LMNA, MT-TS1, MKKS, BBS5, RRM2B, TBX1, SDCCAG8, VCP, TRAPPC11, ACADM, NSMCE2, RERE, DGUOK, RMND1,
HEPACAM, CYP19A1, POLG2, ACADVL, PHKB, HSD17B4, ABCG5, BBS12, BBS2, VPS4A, PCK2, PRDM16, PCYT1A, IARS1, POLD1, UNC45A, MRPL44, LIPA, RINT1, APOB, MTTP, BBS7, NAA10, GNB2, PRKCZ,
MICOS13, ATP7B, SUCLG1, ACOX1, PGM1, YARS1, PTRH2, TACO1, IFIH1, SCLT1, PMM2, MT-TN, AGPAT2, NFS1, LRPPRC, HNF4A, GUK1, PSMD12, PHKA2, IFT27, ADK, ARL6, LDLR, SLC40A1, SHARPIN,
SLC25A20, WAS, LIPE
